positive regulation of somatic stem cell division
Canis lupus familiaris, Gene Ontology annotations

Any process that activates or increases the frequency, rate or extent of somatic stem cell division.

Identifier: GO:1904677
Synonyms: positive regulation of somatic stem cell renewal; up regulation of somatic stem cell division; up regulation of somatic stem cell renewal; up-regulation of somatic stem cell division; up-regulation of somatic stem cell renewal; upregulation of somatic stem cell division
Parent terms: is a positive regulation of cell division; is a regulation of somatic stem cell division
Regulates: positively regulates somatic stem cell division
Aspect: biological process
Evidence codes: IEA electronic annotation

Genes annotated directly (1):
- LBH (LBH regulator of WNT signaling pathway): involved in, IEA
